GO term: amino acid transport complex
Species: Mus musculus
Database: Gene Ontology annotations
Description: A heteromeric protein complex consisting of a multi-transmembrane spanning subunit (the light chain) and a type II glycoprotein subunit (the heavy chain) that functions to transport amino acids across a plasma membrane.
Identifier: GO:1990184
Parent terms: is a plasma membrane protein complex
Aspect: cellular component
Evidence codes: IEA electronic annotation; ISO sequence orthology; ISS sequence or structural similarity

Genes annotated directly (2):
- Slc3a2 (solute carrier family 3 (activators of dibasic and neutral amino acid transport), member 2): part of, IEA; ISO
- Slc7a5 (solute carrier family 7 (cationic amino acid transporter, y+ system), member 5): part of, ISS; IEA; ISO
